Organism: Canis lupus familiaris
Source: Gene Ontology annotations
Aspect: molecular function
Evidence codes: IEA electronic annotation

Genes annotated directly (2):
- MSH2 (mutS homolog 2): contributes to, IEA
- MSH3 (mutS homolog 3): contributes to, IEA

GO term: dinucleotide repeat insertion binding
Binding to a double-stranded DNA region containing a dinucleotide repeat insertion or a deletion resulting in unpaired dinucleotide repeats.
Identifier: GO:0032181
Parent terms: is a dinucleotide insertion or deletion binding
